# Hexestrol

Organism: Homo sapiens
Source: Harmonizome dataset CTD Gene-Chemical Interactions
Set type: chemical
Association: gene-chemical associations by manual literature curation
Measurement: association by literature curation

A stilbenoid that has formula C18H22O2. (Chemical Entities of Biological Interest Ontology, CHEBI_31669)

Genes (12):
AKR1C3, NRIP1, NCOA1, ESR2, SULT1E1, ESR1, AKR1C1, AKR1C4, AKR1C2, NR1I2, AFP, NR1I3

Link: http://ctdbase.org/detail.go?type=chem&acc=D006589
